Relations of Homo sapiens PPP3CC in MSigDB transcription factor motif sets, through Pathway Commons

PPP3CC has its expression controlled by ESRRA; PDX1; SF1.